# Biogenesis of lysosome-related organelles complex-1 (BLOC1)

Organism: Drosophila melanogaster
Source: FlyBase gene groups

Members (8):
- Blos1 (Biogenesis of lysosome-related organelles complex 1, subunit 1)
- Blos2 (Biogenesis of lysosome-related organelles complex 1, subunit 2)
- Blos3 (Biogenesis of lysosome-related organelles complex 1, subunit 3)
- Blos4 (Biogenesis of lysosome-related organelles complex 1, subunit 4)
- Dysb (Dysbindin)
- Muted (muted)
- Pldn (Pallidin)
- Snapin (SNAP associated protein)

Identifier: FBgg0000185
Parent terms: subgroup of Biogenesis of lysosome-related organelles complexes (BLOC)
